Organism: Mus musculus
Source: Gene Ontology annotations
Aspect: biological process
Evidence codes: IBA biological aspect of ancestor; IDA direct assay; IEA electronic annotation; IGI genetic interaction; IMP mutant phenotype; IPI physical interaction; ISO sequence orthology

Genes annotated directly (42):
- Fam3a (FAM3 metabolism regulating signaling molecule A): acts upstream of or within, IDA PMID:31944392; IMP PMID:31944392
- Rims2 (regulating synaptic membrane exocytosis 2): acts upstream of or within, IDA PMID:11598134; IMP PMID:20674857 | involved in, IDA PMID:11056535; IMP PMID:11598134
- Fkbp1b (FK506 binding protein 1b): acts upstream of or within, IMP PMID:18466757
- Ildr2 (immunoglobulin-like domain containing receptor 2): acts upstream of or within, IMP PMID:18654634
- Gpr119 (G-protein coupled receptor 119): acts upstream of or within, IDA PMID:15607732
- Stx1a (syntaxin 1A (brain)): involved in, IMP PMID:17502420
- Fam3b (FAM3 metabolism regulating signaling molecule B): involved in, IDA PMID:12160727; IBA; IEA; ISO
- Snord34 (small nucleolar RNA, C/D box 34): acts upstream of or within, IGI with Snord35a, Snord33, Snord32a PMID:27820699
- Cyb5r4 (cytochrome b5 reductase 4): acts upstream of or within, IMP PMID:15247412
- Acvr2b (activin receptor IIB): acts upstream of or within, IGI with Smad2 (occurs in pancreas) PMID:17849440
- Jagn1 (jagunal vesicle mediated transporter 1): acts upstream of or within, IMP PMID:26882284
- Ffar1 (free fatty acid receptor 1): acts upstream of or within, IMP PMID:17395749
- Hnf1b (HNF1 homeobox B): acts upstream of or within, IMP PMID:15142986 | involved in, IEA
- Mafa (MAF bZIP transcription factor A): acts upstream of, ISO | involved in, IBA
- Adcyap1 (adenylate cyclase activating polypeptide 1): involved in, IDA PMID:23913443
- Il1rn (interleukin 1 receptor antagonist): acts upstream of or within, IMP PMID:12975454
- Snx19 (sorting nexin 19): acts upstream of or within, IMP (occurs in type B pancreatic cell) PMID:24843546 | involved in, IEA
- Neurod1 (neurogenic differentiation 1): acts upstream of, ISO
- Snapin (SNAP-associated protein): involved in, IDA PMID:21356520
- Myo5a (myosin VA): acts upstream of or within, IMP PMID:15788565
- Slc30a8 (solute carrier family 30 (zinc transporter), member 8): involved in, IMP PMID:19450229; IBA; ISO; IEA
- Snord33 (small nucleolar RNA, C/D box 33): acts upstream of or within, IGI with Snord35a, Snord32a, Snord34 PMID:27820699
- Hnf1a (HNF1 homeobox A): acts upstream of or within, IMP PMID:15142986; IMP PMID:9566924; IMP PMID:9593777; IMP PMID:9733737 | involved in, IEA; ISO
- Cplx1 (complexin 1): involved in, IMP PMID:15126625
- Pdx1 (pancreatic and duodenal homeobox 1): acts upstream of, ISO
- Rab3a (RAB3A, member RAS oncogene family): involved in, IPI with Rims2 PMID:11056535
- Park7 (Parkinson disease (autosomal recessive, early onset) 7): involved in, IMP PMID:22611253
- Htt (huntingtin): acts upstream of or within, IMP PMID:10078572
- Mc4r (melanocortin 4 receptor): acts upstream of or within, IGI with Vgf PMID:16141392
- Cplx3 (complexin 3): involved in, IMP PMID:15911881
- Pclo (piccolo (presynaptic cytomatrix protein)): acts upstream of or within, IDA PMID:12401793
- Lep (leptin): acts upstream of or within, IGI with Vgf PMID:16141392
- Cacna1c (calcium channel, voltage-dependent, L type, alpha 1C subunit): acts upstream of or within, IMP (occurs in type B pancreatic cell; occurs in pancreas) PMID:12881419
- Hmga1 (high mobility group AT-hook 1): acts upstream of or within, IMP PMID:15924147
- Snord32a (small nucleolar RNA, C/D box 32A): acts upstream of or within, IGI with Snord35a, Snord33, Snord34 PMID:27820699
- Snord35a (small nucleolar RNA, C/D box 35A): acts upstream of or within, IGI with Snord33, Snord32a, Snord34 PMID:27820699
- Rapgef4 (Rap guanine nucleotide exchange factor (GEF) 4): acts upstream of or within, IDA PMID:11598134; IDA PMID:12401793
- Vgf (VGF nerve growth factor inducible): acts upstream of or within, IGI with Lep PMID:16141392
- Smad2 (SMAD family member 2): acts upstream of or within, IGI with Acvr2b (occurs in pancreas) PMID:17849440
- Snap25 (synaptosomal-associated protein 25): involved in, ISO PMID:20643776
- Stxbp3 (syntaxin binding protein 3): acts upstream of or within, IMP PMID:19188424
- Syt7 (synaptotagmin VII): involved in, IMP PMID:26216970

Genes annotated directly: involved in, ISO (5):
Anxa1 Cckar Dgat1 Glp1r Slc18a2

Shown not to apply (1):
- Irs1: acts upstream of or within, IMP PMID:9062343

Further genes annotated to more specific terms (16):
- Ccdc186 (coiled-coil domain containing 186)
- Cga (glycoprotein hormones, alpha subunit)
- Cpe (carboxypeptidase E)
- Fshb (follicle stimulating hormone beta)
- Fshr (follicle stimulating hormone receptor)
- Prkaca (protein kinase, cAMP dependent, catalytic, alpha)
- Ptprn (protein tyrosine phosphatase receptor type N)
- Ptprn2 (protein tyrosine phosphatase receptor type N polypeptide 2)
- Rab11b (RAB11B, member RAS oncogene family)
- Rab11fip2 (RAB11 family interacting protein 2 (class I))
- Rab11fip5 (RAB11 family interacting protein 5 (class I))
- Raf1 (Raf1 proto-oncogene, serine/threonine kinase)
- Rbm4 (RNA binding motif protein 4)
- Selenot (selenoprotein T)
- Syt13 (synaptotagmin XIII)
- Syt4 (synaptotagmin IV)

GO term: insulin secretion
The regulated release of proinsulin from secretory granules accompanied by cleavage of proinsulin to form mature insulin. In vertebrates, insulin is secreted from B granules in the B cells of the vertebrate pancreas and from insulin-producing cells in insects.
Identifier: GO:0030073
Parent terms: is a protein secretion; is a peptide hormone secretion
Child terms with annotated genes: insulin secretion involved in cellular response to glucose stimulus (16)
